Organism: Homo sapiens
Source: GenCC gene-disease validity submissions

Genes (1):
- SLC6A1 (solute carrier family 6 member 1): strong (autosomal dominant, Ambry Genetics); definitive (autosomal dominant, Illumina) PMID:12815026 PMID:15788781; strong (autosomal dominant, Labcorp Genetics (formerly Invitae)) PMID:12815026 PMID:19966779; strong (autosomal dominant, PanelApp Australia) PMID:29315614; 1 more

Disease: epilepsy with myoclonic atonic seizures
Identifier: MONDO:0014633
